# positive regulation of cell morphogenesis involved in differentiation (GO:0010770)

Organism: Caenorhabditis elegans
Source: WormEnrichr library Coexpression Predicted GO Biological Process 2018
Set type: genes predicted for the term from their co-expression with genes already linked to it

Genes (200):
asd-2 ssl-1 deb-1 eps-8 hst-3.2 unc-44 unc-52 T04B8.5 unc-83 sel-2 ddr-1 alg-1 let-2 emb-9 tub-2 col-76 unc-16 ikb-1 nsy-1 daf-8 lad-2 sam-10 dlg-1 pac-1 aex-3
spc-1 plc-1 hlb-1 ced-11 vab-1 jph-1 unc-3 egl-44 sqt-3 cbp-1 let-805 cdh-4 ver-3 sdpn-1 plx-1 pat-2 tsp-14 egl-19 F43B10.1 apl-1 dpy-17 hif-1 unc-2 vab-3 uig-1
ebax-1 cnt-2 F54D1.6 egl-10 daf-3 myrf-2 syd-2 blmp-1 lam-1 unc-68 nab-1 sup-26 unc-33 mapk-15 unc-5 clec-78 vab-19 mab-20 gei-4 fmi-1 nsy-4 grh-1 mks-3 unc-116 unc-36
dys-1 exc-5 sma-9 gap-2 hmr-1 cam-1 lrk-1 syg-2 epi-1 lam-2 gldi-7 nhr-3 let-526 dre-1 bug-1 jac-1 mig-10 cfi-1 unc-115 F47G4.4 F14B4.1 magi-1 rpm-1 toca-1 atf-2
bicd-1 plx-2 che-2 chd-3 hbl-1 atgp-1 acy-3 F26A10.2 zoo-1 par-1 zfp-1 ccep-290 lin-2 vab-10 ajm-1 zfh-2 ceh-6 egl-30 ldb-1 sdn-1 unc-112 rrc-1 slo-1 shn-1 acy-1
daf-19 frm-3 snf-1 mig-6 pezo-1 dep-1 sax-3 hda-4 lin-17 ceh-48 tln-1 twk-11 gid-2 rhgf-2 col-121 ftt-2 kpc-1 lrp-2 dgn-1 unc-53 sma-1 unc-73 crb-1 rgl-1 unc-70
cdh-3 tpa-1 B0198.3 src-1 syd-1 set-16 ptrn-1 lin-14 frm-2 unc-86 egl-46 ten-1 syg-1 apa-2 unc-14 jmjd-3.1 rbc-1 etr-1 R09E10.5 gck-4 unc-34 cpna-5 exc-7 ttx-1 unc-6
unc-82 klc-2 mig-15 unc-51 lin-59 slt-1 lrch-1 smp-1 gpb-1 vps-50 madd-2 cst-2 grdn-1 sec-16A.2 sup-37 ptp-3 tol-1 afd-1 aat-3 nid-1 Y67D8C.9 zag-1 pop-1 col-99 che-3
